# histidine phosphotransfer kinase activity

Organism: Candida albicans SC5314
Source: Gene Ontology annotations
Aspect: molecular function
Evidence codes: IBA biological aspect of ancestor; IEA electronic annotation

Serves as a phospho-His intermediate enabling the transfer of phospho group between a hybrid kinase and a response regulator.

Genes annotated directly (2):
- SLN1 (Sln1p): enables, IBA
- YPD1 (Ypd1p): enables, IEA; IBA

Identifier: GO:0009927
Parent terms: is a protein kinase activity; is a molecular transducer activity
